Organism: Macaca mulatta
Source: Gene Ontology annotations
Aspect: biological process
Evidence codes: IBA biological aspect of ancestor; IEA electronic annotation

Genes annotated directly (2):
- MAFA (MAF bZIP transcription factor A): involved in, IBA
- SLC30A8 (solute carrier family 30 member 8): involved in, IBA; IEA

Genes annotated directly: involved in, IEA (10):
- CPLX1 (complexin 1)
- CPLX3 (complexin 3)
- HNF1A (HNF1 homeobox A)
- HNF1B (HNF1 homeobox B)
- PARK7 (Parkinsonism associated deglycase)
- PTPRN (protein tyrosine phosphatase receptor type N)
- RAB3A (RAB3A, member RAS oncogene family)
- SNAPIN (SNAP associated protein)
- SNX19 (sorting nexin 19)
- STX1A (syntaxin 1A)

Further genes annotated to more specific terms (6):
FSHB FSHR PRKACA PTPRN2 RAB11B RAB11FIP2

GO term: insulin secretion
The regulated release of proinsulin from secretory granules accompanied by cleavage of proinsulin to form mature insulin. In vertebrates, insulin is secreted from B granules in the B cells of the vertebrate pancreas and from insulin-producing cells in insects.
Identifier: GO:0030073
Parent terms: is a protein secretion; is a peptide hormone secretion
Child terms with annotated genes: insulin secretion involved in cellular response to glucose stimulus (7)
